# SEPHS1

Organism: Homo sapiens
Source: Harmonizome dataset Pathway Commons Protein-Protein Interactions
Set type: interacting protein
Association: protein-protein associations from low-throughput or high-throughput protein-protein interaction data
Measurement: association by data aggregation

selenophosphate synthetase 1. This gene encodes an enzyme that synthesizes selenophosphate from selenide and ATP. Selenophosphate is the selenium donor used to synthesize selenocysteine, which is co-translationally incorporated into selenoproteins at in-frame UGA codons. [provided by RefSeq, Sep 2010] (NCBI Entrez Gene Database, 22929)

Genes (25):
- HYPK (huntingtin interacting protein K)
- ELAVL1 (ELAV like RNA binding protein 1)
- SAT1 (spermidine/spermine N1-acetyltransferase 1)
- EIF1B (eukaryotic translation initiation factor 1B)
- GART (phosphoribosylglycinamide formyltransferase, phosphoribosylglycinamide synthetase, phosphoribosylaminoimidazole synthetase)
- GBP2 (guanylate binding protein 2)
- SPACA9 (sperm acrosome associated 9)
- WDR12 (WD repeat domain 12)
- XPO7 (exportin 7)
- TPD52 (tumor protein D52)
- CRMP1 (collapsin response mediator protein 1)
- PUM1 (pumilio RNA binding family member 1)
- SLC35F6 (solute carrier family 35 member F6)
- UNC119 (unc-119 lipid binding chaperone)
- ZBTB25 (zinc finger and BTB domain containing 25)
- UBC (ubiquitin C)
- ERG28 (ergosterol biosynthesis 28 homolog)
- COPS2 (COP9 signalosome subunit 2)
- PPIL3 (peptidylprolyl isomerase like 3)
- AHCYL1 (adenosylhomocysteinase like 1)
- PFAS (phosphoribosylformylglycinamidine synthase)
- TNFRSF10D (TNF receptor superfamily member 10d)
- IGSF21 (immunoglobin superfamily member 21)
- CDCA4 (cell division cycle associated 4)
- CUL3 (cullin 3)

Link: http://www.ncbi.nlm.nih.gov/gene/22929
